# mitochondrial unfolded protein response

Organism: Drosophila melanogaster
Source: Gene Ontology annotations
Aspect: biological process
Evidence codes: IBA biological aspect of ancestor; IMP mutant phenotype

The series of molecular signals generated as a consequence of the presence of unfolded proteins in the mitochondrial matrix; results in transcriptional upregulation of nuclear genes encoding mitochondrial stress proteins.

Genes annotated directly (1):
- Trap1 (Trap1): involved in, IMP PMID:25265088

Genes annotated directly: involved in, IBA (4):
Hsp60A, Hsp60B, Hsp60D, Hsp60C

Identifier: GO:0034514
Synonyms: mtUPR
Parent terms: is a cellular response to unfolded protein
